Organism: Homo sapiens
Source: GenCC gene-disease validity submissions

Genes (1):
- PC (pyruvate carboxylase): supportive (autosomal recessive, Orphanet) PMID:20301764

Disease: pyruvate carboxylase deficiency, benign type
Identifier: MONDO:0018143
